microRNA set: NONHSAG022553
Species: Homo sapiens
Database: miEAA, NPInter mature

microRNAs (41):
- hsa-miR-204-3p
- hsa-miR-340-5p
- hsa-miR-410-3p
- hsa-miR-330-3p
- hsa-miR-5688
- hsa-miR-326
- hsa-miR-211-3p
- hsa-miR-374b-3p
- hsa-miR-485-3p
- hsa-miR-145-3p
- hsa-miR-449a
- hsa-miR-34a-3p
- hsa-miR-217-5p
- hsa-miR-23c
- hsa-miR-23a-3p
- hsa-miR-3129-5p
- hsa-miR-495-3p
- hsa-miR-18a-3p
- hsa-miR-5195-3p
- hsa-miR-876-5p
- hsa-miR-7-2-3p
- hsa-miR-134-5p
- hsa-miR-141-3p
- hsa-miR-199a-5p
- hsa-miR-18b-5p
- hsa-miR-6088
- hsa-miR-130a-3p
- hsa-miR-4770
- hsa-miR-23b-3p
- hsa-miR-34c-5p
- hsa-miR-1298-5p
- hsa-miR-200a-5p
- hsa-miR-3118
- hsa-miR-4735-5p
- hsa-miR-342-3p
- hsa-miR-449b-3p
- hsa-miR-374a-3p
- hsa-miR-186-3p
- hsa-miR-199b-5p
- hsa-miR-143-3p
- hsa-miR-3167
